SSR4 (Homo sapiens): relations recorded in MSigDB transcription factor motif sets

SSR4 has its expression controlled by E2F1; E4F1; ESR1; ESRRA; GABPA; GABPB2; LEF1; NRF1; SP1; YY1.